Disease: Areflexia of lower limbs
Species: Homo sapiens
Database: DisGeNET, all sources
UMLS: C1856694
Class: Finding

Score 0.1 to 0.3 (24):
- BIN1 (bridging integrator 1)
- DES (desmin)
- DNM2 (dynamin 2)
- FXN (frataxin)
- GLE1 (GLE1 RNA export mediator)
- HSPB1 (heat shock protein family B (small) member 1)
- MAG (myelin associated glycoprotein)
- MYF6 (myogenic factor 6)
- PEX6 (peroxisomal biogenesis factor 6)
- DNAJC3 (DnaJ heat shock protein family (Hsp40) member C3)
- PRPS1 (phosphoribosyl pyrophosphate synthetase 1)
- RYR1 (ryanodine receptor 1)
- SMN1 (survival of motor neuron 1, telomeric)
- SMN2 (survival of motor neuron 2, centromeric)
- STIM1 (stromal interaction molecule 1)
- GAN (gigaxonin)
- TCAP (titin-cap)
- HSPB3 (heat shock protein family B (small) member 3)
- AGTPBP1 (ATP/GTP binding carboxypeptidase 1)
- HSPB8 (heat shock protein family B (small) member 8)
- RRM2B (ribonucleotide reductase regulatory TP53 inducible subunit M2B)
- MTMR14 (myotubularin related protein 14)
- ORAI1 (ORAI calcium release-activated calcium modulator 1)
- RNASEH1 (ribonuclease H1)
